# TG(22:4(7Z,10Z,13Z,16Z)/20:4(8Z,11Z,14Z,17Z)/20:5(5Z,8Z,11Z,14Z,17Z))

Organism: Homo sapiens
Source: Harmonizome dataset HMDB Metabolites of Enzymes
Set type: metabolite
Association: protein-metabolite associations by manual literature curation
Measurement: association by literature curation

Genes (34):
- APOE (apolipoprotein E)
- LPL (lipoprotein lipase)
- CETP (cholesteryl ester transfer protein)
- CD36 (CD36 molecule (CD36 blood group))
- LIPC (lipase C, hepatic type)
- MGLL (monoglyceride lipase)
- CES1 (carboxylesterase 1)
- DGAT2 (diacylglycerol O-acyltransferase 2)
- PNLIPRP2 (pancreatic lipase related protein 2 (gene/pseudogene))
- APOC3 (apolipoprotein C3)
- CPT2 (carnitine palmitoyltransferase 2)
- APOA5 (apolipoprotein A5)
- APOA4 (apolipoprotein A4)
- PNPLA3 (patatin like domain 3, 1-acylglycerol-3-phosphate O-acyltransferase)
- DGAT1 (diacylglycerol O-acyltransferase 1)
- PNLIP (pancreatic lipase)
- PNLIPRP1 (pancreatic lipase related protein 1)
- PNPLA4 (patatin like domain 4, phospholipase and triacylglycerol lipase)
- PLB1 (phospholipase B1)
- CPT1A (carnitine palmitoyltransferase 1A)
- CPT1B (carnitine palmitoyltransferase 1B)
- APOB (apolipoprotein B)
- LIPF (lipase F, gastric type)
- APOA1 (apolipoprotein A1)
- MOGAT2 (monoacylglycerol O-acyltransferase 2)
- MOGAT3 (monoacylglycerol O-acyltransferase 3)
- LIPA (lipase A, lysosomal acid type)
- LIPG (lipase G, endothelial type)
- LIPE (lipase E, hormone sensitive type)
- MTTP (microsomal triglyceride transfer protein)
- MOGAT1 (monoacylglycerol O-acyltransferase 1)
- SLC27A1 (solute carrier family 27 member 1)
- CEL (carboxyl ester lipase)
- P4HB (prolyl 4-hydroxylase subunit beta)

Link: http://www.hmdb.ca/metabolites/HMDB54870
